Transcription factor: KLF12 (KLF transcription factor 12)
Species: Homo sapiens
Database: TFLink, small-scale evidence

Targets (3):
- PBX1 (PBX homeobox 1): inferred by curator [TRRUST]; PMID 23458459, 29087512
- TFAP2A (transcription factor AP-2 alpha): chromatin immunoprecipitation assay, inferred by curator [FANTOM4_via_DoRothEA, GTRD, TRRUST]; PMID 10704285, 20211142, 9858544, 27924024, 11373277, 29087512
- PRL (prolactin): inferred by curator [TRRUST]; PMID 23458459, 29087512
